MP:0010035 increased erythrocyte clearance
Mus musculus, Enrichr library MGI Mammalian Phenotype 2017

Set type: genes associated with a phenotype

Genes (9):
Ank1, Hba, Hbb-b1, Nmnat3, Prkag1, Prkg1, Slc11a2, Spta1, Sptb
